Gene set: swr1 complex
Species: Homo sapiens
Database: Harmonizome dataset COMPARTMENTS Text-mining Protein Localization Evidence Scores
Description: A multisubunit protein complex that is involved in chromatin remodeling. It is required for the incorporation of the histone variant H2AZ into chromatin. In S. cerevisiae, the complex contains Swr1p, a Swi2/Snf2-related ATPase, and 12 additional subunits. (Gene Ontology, GO_0000812)
Set type: cellular component
Association: protein-cellular component associations from automated text-mining of biomedical literature
Measurement: association by text-mining

Genes (51):
H2AZ1, RUVBL2, YEATS4, H2AC18, H2AC20, H2AC19, ACTR3B, SRCAP, EP400, SUPT20H, H2AC14, H2AJ, H2AC17, H2AC7, H2AC12, H2AC11, MACROH2A2, H2AC8, H2AC4, H2AZ2, KAT5, H2AB1, H2AB2, MACROH2A1, SMARCA2,
EML1, EGLN3, SMARCA4, RPS5, CDC73, SETD2, MAF, H4C15, H4C14, H4C3, H4C2, H4C1, H4C4, H4C12, H4C11, H4C9, H4C8, H4C5, H4C16, H4C6, H4C13, SETD1A, SUV39H1, RAD21, CENPC,
BANF1
